Curated Gene Ontology annotations of one organism
Evidence codes: EXP inferred from experiment; IDA direct assay

extracellular region (cellular component, GO:0005576)
- P56855 (Kappa-theraphotoxin-Scg1a): located in, EXP PMID:10504388; located in, IDA PMID:20643084

Organism: Stromatopelma calceatum griseipes
